# phosphatidylinositol biosynthetic process

Organism: Xenopus laevis
Source: Gene Ontology annotations
Aspect: biological process
Evidence codes: IEA electronic annotation; ISS sequence or structural similarity

The chemical reactions and pathways resulting in the formation of phosphatidylinositol, any glycophospholipid in which the sn-glycerol 3-phosphate residue is esterified to the 1-hydroxyl group of 1D-myo-inositol.

Genes annotated directly (4):
- cdipt.L (CDP-diacylglycerol--inositol 3-phosphatidyltransferase L homeolog): acts upstream of or within, IEA
- mboat7.L (membrane bound O-acyltransferase domain containing 7 L homeolog): acts upstream of or within, ISS
- pi4k2a.L (phosphatidylinositol 4-kinase type 2 alpha L homeolog): acts upstream of or within, ISS
- vac14.L (Vac14 homolog L homeolog): acts upstream of or within, IEA

Identifier: GO:0006661
Synonyms: phosphatidylinositol anabolism; phosphatidylinositol biosynthesis; phosphatidylinositol formation; phosphatidylinositol synthesis; phosphoinositide biosynthesis; phosphoinositide biosynthetic process
Parent terms: is a glycerophospholipid biosynthetic process; is a phosphatidylinositol metabolic process
